# mir-4433

Organism: Homo sapiens
Source: miEAA, miRBase Family precursor

microRNAs (2):
hsa-mir-4433b, hsa-mir-4433a
